Organism: Homo sapiens
Source: Harmonizome dataset GeneRIF Biological Term Annotations
Set type: biological term
Association: gene-biological term associations from literature-supported statements describing functions of genes
Measurement: association by literature curation

Genes (9):
- APOE (apolipoprotein E)
- CX3CL1 (C-X3-C motif chemokine ligand 1)
- IGLON5 (IgLON family member 5)
- MAPK8 (mitogen-activated protein kinase 8)
- MAPT (microtubule associated protein tau)
- PIN1 (peptidylprolyl cis/trans isomerase, NIMA-interacting 1)
- RBM4 (RNA binding motif protein 4)
- SNCA (synuclein alpha)
- ZC3H14 (zinc finger CCCH-type containing 14)

Gene list: tauopathy
Tauopathies are heterogeneous neurodegenerative diseases characterized by the deposition of abnormal tau protein in the brain. (Experimental Factor Ontology, EFO_0005815)
